# HIPK4 IDG kinase ARCHS4 coexpression

Organism: Homo sapiens
Source: Enrichr library ARCHS4 IDG Coexp
Set type: genes whose expression correlates most with the named gene across public RNA-seq samples
Resource: http://amp.pharm.mssm.edu/archs4

Genes (299):
SNPH, BIK, DUXB, DNM1, SYN1, CALM3, SLC25A23, PTPRCAP, CHRND, RUSC2, CFAP298, CLIP3, STXBP1, COX4I2, OXT, DDN, NLRP5, CAMK2A, PRAMEF17, SNAP25, ADORA1, RP11-88I21.1, NLRP13, RPH3A, RTP4,
PCDHGC5, YBX2, BECN2, ASTL, PDLIM2, BCL2L10, ATP2B2, CCNK, YWHAH, FAIM2, SEPTIN5, NFATC1, TECTA, SLC6A17, TUBB8P8, MAPRE3, RP11-266L9.4, PHYHIP, TMEM59L, ATG9A, UTP3, BRD7P1, NR1H2, RP11-432M8.17, DPRX,
PHF24, TAS1R1, STUB1, SYN2, AURKC, TEX19, TUBB4A, REC114, KHDC3L, ZNF534, TUBBP5, RP11-119D9.4, IQSEC3, OLFM1, BRSK1, KHDC1P1, TUBB8P10, SCAMP5, NDRG4, FAM167B, KLF17, IMP3, CHN1, TUBB8B, PRAMEF4,
CACNG3, FGF16, ABHD8, ADGRB2, KHDC1L, LGI3, RBM42, PRAMEF18, TRGV5P, SNCB, SLC6A5, FOXR1, NGEF, ALDH5A1, JPH4, NPTXR, TCP10L, ASPNAT, CADM3, CNTNAP1, MBOAT7, RP11-402P6.15, CHRM3, SUPT20HL2, PDE8B,
CCK, HOXA6, ACCSL, PRAMEF20, LYNX1, AGAP2, OOSP2, RBMY1A1, CA11, GRIN1, CCNB3, WEE2, BMP15, ZSCAN5B, NYAP1, H2AC1, RP11-341D18.2, BTG4, UNC5A, TUBB8P7, HSF2BP, TRIM75, MAPK8IP2, SLC12A5, NIT2,
MEI4, TUBB8P9, NAA11, ATP1A3, RP11-257K9.8, SLC38A8, EZHIP, GPR146, BSN, CHRM1, ADAD2, NRGN, TUBB7P, ELOA3P, SLC17A7, NCAPD2P1, PROSER1, AK5, ACSS1, BRDT, MOS, UNKL, LRTM2, RAB3A, HTR1DP1,
RAPGEF4, CPNE9, BIN1, SAXO1, PACSIN1, RBFOX1, STX1B, ATP2B3, ZAR1, GDF9, SULT4A1, ARGFX, SYNGR1, NCS1, ZNF840P, ZP3, TMEM129, C11orf40, MAP3K10, EBLN1, RP11-29O13.1, BTN1A1, SNHG28, KCNQ2, AC096775.2,
FBXW9, GAS7, SPHKAP, HPCA, DMRTB1, NLRP4, CCDC142, RASGRF1, CDK5R2, CFAP58, PYCARD, PABPN1L, RP5-1187M17.10, LMTK3, FAM151A, HPCAL4, FAM163B, EPB41L3, KIF5A, HDGFL1, PNMA8B, ADAM11, MKRN6P, SMIM43, TPRX2,
VSNL1, PFKL, PRR5, CABP1, NPM2, PRAMEF6, ACTL8, SLC8A2, PPP2R2C, TMEM200C, PDZD4, MGAT5B, TPRXL, ANKRD24, RAB6B, DLG4, NLRP9, AC138645.1, MYOG, ARHGDIG, SOX15, HNRNPA1P8, ZNF280A, KCNH1, PRAM1,
ZP1, ZP2, EDC4, SPTBN4, CEND1, RIMS3, MAPK8IP1, PRKCG, CPLX1, MAJIN, HCN2, KCNS1, DPPA3P2, KIF1A, OOEP, SYP, SPNS2, NCDN, MTMR3, AC144568.4, SCN1B, ZP4, TPRX1, SLC6A7, KCNJ4,
KCNJ9, BOD1, ZNF723, FAM13A, DUXA, JPH3, KCNK9, TRIM77, SOHLH1, KCNT1, SCN2B, KPNA7, RP11-57K17.1, KCNH3, REM1, DPPA3, RPP25, DNMT1, RUNDC3A, GIP, GEMIN5, PADI6, IQSEC2, PCP4L1, GABRD,
SCRN2, CAMK2B, PRAMEF19, CPLX2, WBP2, CLSTN1, ZAR1L, TPPP, TCL1A, SAMD10, TRIM60, MAP1A, SV2B, ADAD1, H1-8, IGHJ2P, SPDYC, PSD, RNF220, HSPA12A, CASKIN1, PRKAR1B, RBAK-RBAKDN, CETN1
